# Pointed proximal second through fifth metacarpals

Organism: Homo sapiens
Source: Human Phenotype Ontology gene annotations

All of the metacarpal bones of the hand have a pointed proximal appearance.

Genes with this phenotype in their diseases (2):
- GLB1 (galactosidase beta 1): mucopolysaccharidosis type 4B (OMIM:253010)
- GALNS (galactosamine (N-acetyl)-6-sulfatase): mucopolysaccharidosis type 4A (OMIM:253000)

Identifier: HP:0001223
Parent terms: is a Proximal tapering of metacarpals
